Organism: Homo sapiens
Source: miEAA, GO Annotations mature

microRNAs (1):
hsa-miR-1-3p

microRNA set: regulation of ventricular cardiac muscle cell membrane depolarization (GO:0060373)
